Mup15
Mus musculus, miEAA, miRTarBase mature

microRNAs (3):
- mmu-miR-151-3p
- mmu-miR-378b
- mmu-miR-463-3p
